GO term: integrin alphav-beta6 complex
Species: Gallus gallus
Database: Gene Ontology annotations
Description: An integrin complex that comprises one alphav subunit and one beta6 subunit.
Identifier: GO:0034685
Synonyms: alphav-beta6 integrin complex
Parent terms: is a integrin complex
Aspect: cellular component
Evidence codes: IBA biological aspect of ancestor; IEA electronic annotation; ISS sequence or structural similarity

Genes annotated directly (2):
- ITGAV (integrin subunit alpha V): part of, IEA; ISS
- ITGB6 (integrin subunit beta 6): part of, IBA; IEA
